microRNA set: ATF7IP
Species: Homo sapiens
Database: miEAA, miRTarBase mature

microRNAs (104):
- hsa-miR-144-3p
- hsa-miR-4482-5p
- hsa-miR-4695-5p
- hsa-miR-30c-2-3p
- hsa-miR-25-3p
- hsa-miR-23b-3p
- hsa-miR-548as-3p
- hsa-miR-665
- hsa-miR-5579-3p
- hsa-miR-548ah-3p
- hsa-miR-377-5p
- hsa-miR-3155b
- hsa-miR-205-3p
- hsa-miR-301a-3p
- hsa-miR-484
- hsa-miR-6731-5p
- hsa-miR-520a-5p
- hsa-miR-33b-5p
- hsa-miR-363-3p
- hsa-miR-548p
- hsa-miR-1323
- hsa-miR-6878-5p
- hsa-miR-590-5p
- hsa-miR-548c-3p
- hsa-miR-6499-3p
- hsa-miR-6516-5p
- hsa-miR-130b-3p
- hsa-miR-6736-3p
- hsa-miR-4257
- hsa-miR-599
- hsa-miR-650
- hsa-miR-6511a-5p
- hsa-miR-548aw
- hsa-miR-548l
- hsa-miR-1244
- hsa-miR-6840-3p
- hsa-miR-607
- hsa-miR-548j-3p
- hsa-miR-301b-3p
- hsa-miR-1304-3p
- hsa-miR-6890-3p
- hsa-miR-548x-3p
- hsa-miR-6086
- hsa-miR-520h
- hsa-miR-4715-3p
- hsa-miR-3612
- hsa-miR-32-5p
- hsa-miR-1303
- hsa-miR-548o-3p
- hsa-miR-1827
- hsa-miR-186-3p
- hsa-miR-33a-5p
- hsa-miR-3130-5p
- hsa-miR-548ac
- hsa-miR-199a-3p
- hsa-miR-320b
- hsa-miR-520g-3p
- hsa-miR-1227-3p
- hsa-miR-6787-3p
- hsa-miR-652-5p
- hsa-miR-550b-2-5p
- hsa-miR-1910-3p
- hsa-miR-4772-3p
- hsa-miR-3155a
- hsa-miR-548h-3p
- hsa-miR-92a-3p
- hsa-miR-6788-5p
- hsa-miR-3666
- hsa-miR-3145-3p
- hsa-miR-527
- hsa-miR-4485-5p
- hsa-miR-367-3p
- hsa-miR-320a-3p
- hsa-miR-3973
- hsa-miR-16-1-3p
- hsa-miR-454-3p
- hsa-miR-548ae-3p
- hsa-miR-199b-3p
- hsa-miR-3192-5p
- hsa-miR-8085
- hsa-miR-8485
- hsa-miR-455-3p
- hsa-miR-548am-3p
- hsa-miR-216a-5p
- hsa-miR-30c-1-3p
- hsa-miR-198
- hsa-miR-548z
- hsa-miR-548d-3p
- hsa-miR-548aj-3p
- hsa-miR-21-5p
- hsa-miR-548aq-3p
- hsa-miR-6722-5p
- hsa-miR-652-3p
- hsa-miR-518a-5p
- hsa-miR-130a-3p
- hsa-miR-92b-3p
- hsa-miR-744-5p
- hsa-miR-2467-3p
- hsa-miR-6807-5p
- hsa-miR-3129-5p
- hsa-miR-4295
- hsa-miR-525-5p
- hsa-miR-4304
- hsa-miR-548bb-3p
